GO term: U6 snRNA (guanine-N(2))-methyltransferase activity
Species: Macaca mulatta
Database: Gene Ontology annotations
Description: Catalysis of the reaction: guanosine in U6 snRNA + S-adenosyl-L-methionine = H+ + N(2)-methylguanosine in U6 snRNA + S-adenosyl-L-homocysteine.
Identifier: GO:0160230
Parent terms: is a snRNA methyltransferase activity
Aspect: molecular function
Evidence codes: IEA electronic annotation

Genes annotated directly (1):
- THUMPD2 (THUMP domain containing 2): enables, IEA
